Organism: Homo sapiens
Source: Harmonizome dataset DGIdb Drug Targets 2026
Set type: drug
Association: protein-drug associations by data aggregation and curation
Measurement: association by data aggregation

Genes (2):
- OXTR (oxytocin receptor)
- AVPR1A (arginine vasopressin receptor 1A)

Set: CARBETOCIN
Oxytocin in which the hydrogen on the phenolic hydroxy group is substituted by methyl, the amino group on the cysteine residue is substituted by hydrogen, and the sulfur of the cysteine residue is replaced by a methylene group. A synthetic carba-analogue of oxytocin, it is used to control bleeding after giving birth. Like oxytocin, it causes contraction of the uterus. (Chemical Entities of Biological Interest Ontology, CHEBI_59204)
Link: https://dgidb.org/results?searchType=drug&searchTerms=CARBETOCIN
